Organism: Homo sapiens
Source: Alliance of Genome Resources disease annotations
Evidence codes: IAGP association of genotype and phenotype; IEA electronic annotation

Associated genes (3):
- CHCHD2 (coiled-coil-helix-coiled-coil-helix domain containing 2): implicated via orthology, IEA based on MIX17 (Sce)
- CHCHD10 (coiled-coil-helix-coiled-coil-helix domain containing 10): implicated via orthology, IEA based on Chchd10 (Mmu), MIX17 (Sce) | implicated, IAGP
- CHCHD2P9 (coiled-coil-helix-coiled-coil-helix domain containing 2 pseudogene 9): implicated via orthology, IEA based on MIX17 (Sce)

Disease: isolated mitochondrial myopathy
A mitochondrial myopathy that is characterized by onset of proximal lower limb weakness and exercise intolerance in the first decade of life and that has material basis in heterozygous mutation in the CHCHD10 gene on chromosome 22q11.
Identifier: DOID:0081357
Synonyms: Autosomal dominant mitochondrial myopathy with exercise intolerance; IMMD; MITOCHONDRIAL MYOPATHY, ISOLATED, AUTOSOMAL DOMINANT
Parent terms: is a autosomal dominant disease; is a mitochondrial myopathy
